Gene list: PMC10123531-NIHMS1874945-supplement-Table S7.xlsx-SOX17 BCAT 4TCFKO peaks-Gene Name SOX17
Species: Homo sapiens
Database: Enrichr library Rummagene transcription factors
Study: PMC10123531
Set type: gene sets mined from supplementary tables of open-access papers
Resource: https://rummagene.com/

Genes (1405):
ABCB4, ABCG2, ABHD10, ABHD12, ACER3, ACKR2, ACOT12, ACP7, ACSL3, ACSS3, ACTRT1, ACVR1C, ACVR2B, ACYP2, ADAD1, ADAM23, ADAMTS18, ADAMTS20, ADAMTS3, ADAMTS5, ADAMTS9, ADAMTSL1, ADGRA3, ADGRF5, ADGRL2,
ADGRL4, ADGRV1, ADH7, ADIPOR2, ADK, ADORA1, ADORA2A, ADRA2A, AFF2, AFM, AGL, AGPAT3, AGTPBP1, AGTR1, AJAP1, AJM1, AK2, AK5, AK9, AKAP13, AKAP14, AKAP5, AKAP6, ALDH1A1, ALDH1A2,
ALDH1A3, ALDH8A1, ALX1, AMD1, AMMECR1L, AMPH, ANAPC16, ANGPT1, ANGPTL7, ANK2, ANK3, ANKEF1, ANKRD28, ANKRD33B, ANKRD40, ANKRD50, ANKS1B, ANO3, ANP32B, ANXA1, AP2B1, AP3B1, APBB1IP, APBB2, ARB2A,
AREG, ARG1, ARHGAP15, ARHGAP18, ARHGAP24, ARHGAP42, ARHGAP5, ARHGEF16, ARID4A, ARID5B, ARL14EPL, ARL4A, ARMC9, ARMH3, ARTN, ARX, ASPM, ASXL3, ATF7, ATG10, ATG12, ATP10D, ATP11B, ATP1A1, ATP2B1,
ATP5PF, ATP6V0A2, ATP6V1G3, ATXN1, ATXN7L3B, AUH, AUTS2, AXIN2, B3GALT2, B3GNT5, BACH2, BAMBI, BARX1, BARX2, BAZ1B, BBS2, BCAR1, BCAS3, BCL11A, BCL2L13, BCL2L15, BCOR, BEST3, BICD2, BICRA,
BMP2, BMPER, BMPR1A, BMPR1B, BNC1, BORA, BORCS5, BRD2, BRINP3, BRIP1, BTBD10, BTBD19, BTBD2, BTBD9, BTRC, C1GALT1, C5AR1, CA10, CA8, CABLES1, CACHD1, CACNB2, CACNB4, CACNG1, CACNG2,
CACUL1, CALM1, CAMK2D, CAMK2N1, CAMK4, CAPZA2, CARMIL1, CARTPT, CAST, CBFB, CBLB, CBX5, CBX7, CCDC117, CCDC138, CCDC158, CCDC170, CCDC196, CCDC200, CCDC34, CCDC50, CCDC59, CCDC6, CCDC83, CCDC93,
CCN2, CCNE1, CCR2, CCR4, CCSAP, CCSER1, CD2AP, CD36, CD38, CDC14A, CDC42EP3, CDCA7L, CDH18, CDH2, CDH4, CDH6, CDIN1, CDK14, CDK18, CDK6, CDKAL1, CDKN2A, CDKN2B, CDKN3, CDYL,
CEACAM1, CEACAM5, CEACAM6, CEACAM7, CELF2, CENPL, CEP112, CEP120, CEP170, CEP44, CETN3, CFAP20DC, CFAP410, CHAC2, CHD1L, CHD5, CHRM3, CHRNB2, CHST15, CHSY3, CINP, CIPC, CITED1, CLASP2, CLCA4,
CLEC14A, CLIC4, CLIC5, CLINT1, CLIP1, CLNK, CLOCK, CLPB, CLVS2, CMC1, CMC2, CNGA2, CNKSR3, CNTN5, CNTNAP2, COBL, COCH, COL11A1, COL12A1, COL17A1, COL25A1, COL4A3, COL4A4, COL6A5, COL9A1,
COLGALT2, COMMD1, COQ8A, COX5A, COX7A2L, COXFA4, CPED1, CRACR2A, CREB5, CRIP3, CRISP1, CRK, CRTAP, CRYL1, CRYZ, CSMD3, CSNK1G1, CSNK1G3, CSNK2A1, CSNK2A3, CT47A1, CT47A10, CT47A11, CT47A12, CT47A2,
CT47A3, CT47A4, CT47A5, CT47A6, CT47A7, CT47A8, CT47A9, CT47B1, CT47C1, CTH, CTNNA2, CTNNB1, CTSC, CTTNBP2NL, CTXND2, CUBN, CUL3, CUX1, CWC27, CWH43, CXCR4, CYB5R4, CYSLTR2, DAAM1, DAB1,
DACH1, DACH2, DACT1, DBX1, DCAF8L1, DCAF8L2, DCHS2, DCLK1, DCLK2, DCUN1D1, DDX18, DDX50, DEF6, DEK, DENND1A, DENND2B, DERL1, DET1, DGKB, DHFR, DHFR2, DIO2, DIPK2A, DISC1, DISP1,
DIXDC1, DKK3, DLG2, DLGAP1, DLX1, DMAC1, DMD, DMRT2, DMRTA2, DNAH8, DNAJC5B, DNAJC6, DOCK11, DOCK3, DOCK4, DRAM1, DST, DSTYK, DTNA, DTNB, DTNBP1, DYRK1A, E2F6, EAF2, EBF1,
ECI2, EDAR, EDIL3, EEF1A1, EEF1A1P5, EEF2K, EFNA5, EFR3A, EIF3M, EIF4E, EIF4ENIF1, EIF5B, ELK4, EML1, ENOX1, ENPP2, ENPP3, ENTHD1, EOMES, EPC2, EPGN, EPHA2, EPHA3, EPHA4, EPHA5,
EPHA7, ERAP1, ERC1, ERICH2, ERN1, ETFA, ETV1, ETV4, EVA1C, EVL, EXOC3, EYA1, EYA3, EYA4, F13A1, F8, FABP7, FADD, FAM117B, FAM13C, FAM170A, FAM171A1, FAM177A1, FAM181B, FAM204A,
FAM241A, FAM47A, FAM47B, FAM47C, FAM47DP, FAM76B, FAM81B, FAR2, FAT1, FAT3, FBLN1, FBN2, FBXL17, FBXO34, FCRL3, FCRL5, FERD3L, FGF13, FGF16, FGF20, FGFR2, FHIP1A, FLACC1, FLRT2, FLRT3,
FMN2, FMNL2, FMNL3, FMO1, FMO3, FMO5, FNIP2, FOXB1, FOXC1, FOXD3, FOXG1, FOXI3, FOXK1, FOXN3, FOXP2, FPGT-TNNI3K, FRMD5, FRMPD3, FRMPD4, FSCB, FSCN1, FSTL4, FUNDC1, G6PC1, GABRB2,
GADL1, GALNT17, GALNTL6, GAREM1, GARIN2, GBA1, GBX1, GBX2, GC, GCFC2, GCM1, GCNT2, GDNF, GEN1, GFM2, GFRAL, GGACT, GGT1, GGT2P, GGT3P, GGTA1, GGTLC1, GGTLC2, GGTLC3, GHR,
GIGYF2, GLB1, GLB1L2, GLCE, GLE1, GLI3, GMDS, GMPS, GNAL, GNB1L, GORAB, GPAM, GPC5, GPC6, GPM6A, GPR137B, GPR139, GPR162, GPR37, GPR63, GPX3, GRB14, GREB1L, GREM2, GRHL3,
GRIA4, GRIK1, GRIK2, GRIP1, GRM8, GSK3B, GSPT1, GUCD1, GUCY1A1, GXYLT1, GYPA, GYPB, GYPE, GZMB, GZMH, H2AC25, H6PD, HACD2, HACD3, HACL2, HADH, HAT1, HBS1L, HCLS1, HCRTR2,
HECA, HECTD1, HEXIM1, HGSNAT, HHAT, HHIPL2, HINT3, HIPK2, HIPK3, HIVEP3, HLF, HMCES, HMCN1, HMGA1, HMGCR, HMGXB3, HOPX, HOXA3, HOXB8, HOXB9, HOXD3, HPS1, HS2ST1, HS3ST2, HS3ST3A1,
HS3ST5, HSF2, HSPA12A, HSPA12B, HSPB3, HTATIP2, HYI, IBA57, ICE1, IFFO2, IFIT3, IGF1, IGF2BP2, IL12RB2, IL13RA1, IL15, IL15RA, IL1RAPL1, ILDR1, IMPG2, INHBA, INO80D, INPP4B, INPP5A, INPP5F,
INSYN1, IPO7, IPO8, IQSEC1, ISL2, ITFG1, ITGB1, ITIH5, ITPKB, ITPRIP, ITPRIPL2, IYD, JADE2, JARID2, JCAD, JCHAIN, JDP2, JMJD1C, JMY, JPH2, JUN, KALRN, KANK1, KAT2B, KAT6B,
KAZN, KBTBD8, KCNAB1, KCNE4, KCNH1, KCNH5, KCNJ12, KCNJ16, KCNJ18, KCNJ4, KCNU1, KCTD1, KCTD10, KCTD12, KCTD15, KCTD16, KCTD3, KDM1A, KDM4C, KHDRBS3, KIAA0040, KIAA0930, KIAA1549, KIAA2013, KIF5B,
KIFAP3, KIFBP, KLF12, KLF4, KLF5, KLF6, KLHL14, KLHL24, KLHL29, KMT2D, KREMEN1, KRT74, KSR2, L3MBTL3, LACTBL1, LAMA2, LAMB1, LAMC1, LARP4B, LARS2, LBR, LCLAT1, LCOR, LDHAL6A, LDHAL6B,
LDOC1, LEPR, LEPROT, LGALS1, LGALS8, LGI1, LGR5, LHFPL6, LIMCH1, LIMK1, LIN28B, LIN54, LIPI, LIPM, LMO4, LMOD3, LMX1A, LNX2, LPAR3, LPGAT1, LRATD2, LRBA, LRCH1, LRFN1, LRFN5,
LRIG1, LRIG3, LRMDA, LRP6, LRRC1, LRRC39, LRRC8D, LRRC9, LRRN3, LSM8, LTBP1, LTBP2, LY6H, LY75, LY75-CD302, LYPD6B, MACF1, MACROD2, MACROH2A1, MAF, MAFF, MAGEC2, MAIP1, MALL, MALSU1,
MAN1A1, MANEA, MAP1B, MAP2, MAP2K6, MAP3K1, MAP3K14, MAP3K7, MAP3K8, MAP3K9, MAP7D3, MARK1, MARS2, MAST2, MAT2B, MB21D2, MBL2, MBNL3, MBOAT1, MCCC2, MCL1, MDGA2, MECOM, MED13, MEI1,
MEOX1, METAP2, METTL21A, METTL24, MGAM2, MGAT5, MIB1, MICAL2, MID1, MID2, MINDY2, MLH1, MLLT10, MLLT3, MME, MMRN1, MOB3A, MOB4, MORF4L1, MPDZ, MPPED2, MRAP, MRPL1, MRPL41, MRPL44,
MRPS22, MRPS24, MRTFA, MS4A8, MSANTD4, MSN, MSRB3, MSTN, MSX2, MTF2, MTFR2, MTG1, MTPN, MTSS1, MYO18B, MYO3B, MYO5B, MYRFL, NAA30, NAA35, NAALADL2, NALF2, NAV3, NBAS, NBEAL1,
NCAM1, NCAN, NCAPG2, NCK2, NCKAP5, NCOA5, NCOA7, NDC1, NEDD1, NEDD9, NEFL, NEGR1, NELL1, NEMF, NENF, NFASC, NFIA, NFIX, NFYC, NHLRC2, NID1, NKAIN2, NLN, NMNAT2, NNMT,
NOD1, NOG, NOL4, NOS1AP, NOTUM, NOVA1, NPAS3, NPL, NPVF, NPY4R, NPY4R2, NR2E3, NR4A1, NR5A2, NRCAM, NRDE2, NRF1, NRP1, NRP2, NRXN3, NSMCE2, NTM, NTMT2, NTNG1, NTRK2,
NUDT12, NUDT3, NUF2, NUP93, NVL, NXPH3, OIT3, OPRM1, OR2H2, OR4E1, OR7A2P, ORMDL1, OSBPL8, OSTF1, OSTN, OTC, OTOL1, OTULINL, OTX2, OXSM, OXSR1, P3H2, PAICS, PAIP1, PAK3,
PALLD, PALM2AKAP2, PALMD, PAM, PANK1, PAPOLG, PAPSS1, PAQR5, PAQR9, PARD3, PARD3B, PARP1, PARP16, PARP8, PARP9, PAX6, PAX9, PBX3, PCDH10, PCDH11X, PCDH11Y, PCDH17, PCDH18, PCDH9, PCNX1,
PCNX2, PCSK5, PCSK9, PDE1A, PDE4B, PDE4D, PDGFC, PDGFD, PDK2, PDLIM5, PDS5B, PDSS2, PELI2, PERP, PGPEP1L, PGS1, PHF10, PHF14, PHF21A, PHF3, PHLDB2, PHLPP1, PIGP, PIK3C2A, PIK3C2B,
PIK3IP1, PIK3R1, PITX2, PIWIL4, PJA1, PKD1L1, PKDCC, PKN2, PLA2G4A, PLAGL1, PLCG2, PLCH1, PLCL1, PLCZ1, PLEKHG1, PLEKHM3, PLIN3, PLN, PLPP3, PLPPR4, PLPPR5, PLXNA3, PMFBP1, PNISR, POGLUT3,
POGZ, POLM, POLR2A, POLR2L, POM121L12, POT1, POU2F1, POU3F4, POU5F1, POU5F1B, POU5F2, PPARGC1A, PPFIA2, PPFIBP1, PPM1B, PPP1R14C, PPP2R5C, PRAG1, PRCP, PRDM2, PRDM5, PRDX2, PREP, PRF1, PRICKLE1,
PRKACB, PRKCE, PRKD1, PRR16, PRRC2C, PRSS48, PSD3, PSG1, PSG3, PSG4, PSG6, PSG7, PSG8, PSG9, PSMA6, PSMD7, PSMG4, PTCHD4, PTGER2, PTGFRN, PTH2R, PTK2, PTPN13, PTPN14, PTPN21,
PTPN4, PTPRCAP, PTPRD, PTPRG, PTPRK, PTRH2, PTX3, PUS10, PXDN, QDPR, QKI, QSOX2, QTRT1, R3HCC1L, RAB11FIP5, RAB39B, RAB3C, RAB6A, RAB6C, RAB6D, RABGAP1L, RABGEF1, RAD17, RAD51AP2, RAD51B,
RADX, RAE1, RAG2, RAI14, RALGPS2, RANBP2, RAPGEF1, RAPGEF2, RAPGEF5, RARB, RASEF, RASGRF1, RASGRP3, RASL11B, RBBP6, RBM15B, RBM20, RBM34, RBM46, RBM47, RBM5, RBMS1, RBPJ, RCAN2, RCN1,
RCOR3, RDX, REG3A, REG3G, RESF1, RFFL, RFPL4B, RFX6, RFX8, RGL1, RGMA, RGMB, RGS5, RHBDD1, RHOBTB1, RHOBTB3, RHPN1, RILPL1, RIMBP2, RIN2, RIT2, RND3, RNF112, RNF139, RNF150,
RNF187, RNF217, ROBO1, ROBO2, ROCK2, ROR1, RPL39, RPN1, RPS29, RPS6KA3, RPS6KA6, RRP8, RSU1, RTN1, RUNX1, RYK, RYR2, SACK1B, SALL1, SAMD5, SAP18, SASH1, SATB1, SATB2, SAV1,
SCAF1, SCAF4, SCAND1, SCHIP1, SCN11A, SCRG1, SCRN1, SDK1, SEC16B, SEC22B, SEL1L, SELENBP1, SEM1, SEMA3D, SEMA3E, SEMA6D, SENP6, SEPSECS, SERBP1, SERINC5, SERPINB12, SETBP1, SETD2, SETD5, SETD7,
SEZ6, SEZ6L, SFPQ, SFR1, SFRP1, SFRP2, SGMS1, SGPP1, SGPP2, SGTB, SH3TC2, SHOC2, SHROOM3, SHTN1, SIK1, SIK2, SIM2, SIPA1L1, SIX1, SKAP1, SKAP2, SLAIN2, SLC17A8, SLC1A1, SLC22A23,
SLC24A2, SLC24A3, SLC24A4, SLC25A24, SLC25A26, SLC25A44, SLC26A7, SLC2A8, SLC30A7, SLC35A5, SLC35B4, SLC35G3, SLC35G4, SLC35G5, SLC35G6, SLC37A3, SLC38A1, SLC38A10, SLC38A9, SLC39A9, SLC3A2, SLC41A2, SLC4A2, SLC4A3, SLC4A7,
SLC5A12, SLC71A1, SLC8A1, SLC9A6, SLC9C1, SLCO1C1, SLCO4C1, SLIT2, SLITRK1, SLITRK6, SMAD6, SMAD7, SMARCA1, SMARCA2, SMARCD3, SMIM14, SMIM18, SMIM23, SMIM30, SMOC2, SMPX, SMYD3, SNAI2, SNRK, SNX16,
SNX25, SNX4, SOD1, SORL1, SOWAHB, SOX12, SOX14, SOX17, SOX5, SP4, SPAG17, SPATA31D1, SPATA4, SPEF2, SPEN, SPINK6, SPINT2, SPOCK3, SPPL2A, SPRED2, SPRY2, SQLE, SRPK2, SSH2, SSPN,
SST, SSX2IP, ST6GALNAC3, STK4, STOX2, STRA8, STRBP, STRN, STUM, STX17, STXBP1, STXBP6, STYXL1, SUB1, SUCLG2, SULF2, SV2B, SVEP1, SWAP70, SWT1, SYNGR1, SYNJ2, SYT1, SYT4, SYT6,
SYT7, TACR1, TACSTD2, TAF1D, TANK, TARDBP, TARS1, TAX1BP1, TBC1D14, TBC1D2B, TBC1D31, TBCC, TBCE, TBX15, TBX4, TCF12, TCF24, TCP11, TEC, TECRL, TENM2, TENT5A, TEX14, TFAP4, TGFB3,
TGFBR3, THBS2, THOC2, THSD4, THSD7A, THSD7B, THUMPD2, TIAM2, TJP1, TKT, TKTL1, TLE1, TLE4, TLK1, TLN2, TMCC1, TMEFF2, TMEM117, TMEM123, TMEM135, TMEM163, TMEM165, TMEM181, TMEM217, TMEM217B,
TMEM229A, TMEM245, TMEM263, TMEM65, TMIGD1, TMPRSS15, TMPRSS5, TMTC2, TNFAIP3, TNFAIP8, TNFRSF19, TNMD, TNNI3K, TNR, TOB1, TOM1L2, TOP2B, TOX, TP53BP2, TPBGL, TPK1, TPO, TRABD2B, TRAPPC9, TRIB1,
TRIB3, TRIM26, TRIO, TRIP4, TRMU, TRPC1, TRPS1, TRPV4, TSEN2, TSGA10IP, TSHZ2, TSLIG3A, TSN, TSPAN12, TSPAN2, TSSK4, TTC14, TTC22, TUSC3, TXNRD2, TYMS, TYRP1, TYW5, UACA, UBAP1,
UBE2D1, UBE2E1, UBE2QL1, UBE3D, ULK4, UNC5A, UNC5C, USP15, USP22, USP27X, USP5, USP54, USP6NL, USP7, UST, UTP20, VANGL1, VAV3, VCAN, VGLL4, VMA21, VPS13B, VPS4A, VPS9D1, VWA2,
WDPCP, WDR24, WDR36, WDR4, WDR74, WDR75, WIPF1, WLS, WNT5A, WNT9A, WNT9B, WSB1, WWOX, XCL1, XCL2, XKRX, XPOT, YEATS2, YY1, ZBTB16, ZBTB2, ZBTB41, ZBTB7A, ZBTB7B, ZC3H18,
ZCCHC2, ZCCHC7, ZDHHC15, ZFHX3, ZFP64, ZIC4, ZKSCAN2, ZNF212, ZNF276, ZNF385B, ZNF407, ZNF408, ZNF438, ZNF521, ZNF536, ZNF592, ZNF608, ZNF644, ZNF648, ZNF664, ZNF7, ZNF703, ZNF800, ZNF827, ZNF880,
ZNRF3, ZPLD1, ZSCAN20, ZSWIM5, ZSWIM6
